Organism: Mus musculus
Source: miEAA, GO Annotations indirect mature

microRNAs (1):
mmu-miR-297a-5p

microRNA set: lung connective tissue development (GO:0060427)
